Beta cells, Blood
Homo sapiens, singleCellBase

Papers: Early Detection of Peripheral Blood Cell Signature in Children Developing beta-Cell Autoimmunity at a Young Age
Tissue: Blood

Markers, PMID 31311800 (3):
- PDX1 (pancreatic and duodenal homeobox 1)
- MAFA (MAF bZIP transcription factor A)
- INS (insulin)
